WDR13
Homo sapiens, miEAA, miRTarBase mature

microRNAs (72):
- hsa-miR-10a-5p
- hsa-miR-10b-5p
- hsa-miR-1207-5p
- hsa-miR-1285-3p
- hsa-miR-139-3p
- hsa-miR-153-5p
- hsa-miR-15a-5p
- hsa-miR-15b-5p
- hsa-miR-16-5p
- hsa-miR-181a-3p
- hsa-miR-195-5p
- hsa-miR-196a-3p
- hsa-miR-20b-3p
- hsa-miR-2114-5p
- hsa-miR-2681-5p
- hsa-miR-3065-5p
- hsa-miR-3119
- hsa-miR-3187-5p
- hsa-miR-3188
- hsa-miR-3190-5p
- hsa-miR-320a-3p
- hsa-miR-339-5p
- hsa-miR-3609
- hsa-miR-3613-3p
- hsa-miR-3667-5p
- hsa-miR-3926
- hsa-miR-424-5p
- hsa-miR-4258
- hsa-miR-4294
- hsa-miR-4421
- hsa-miR-4474-5p
- hsa-miR-451b
- hsa-miR-4534
- hsa-miR-4696
- hsa-miR-4725-5p
- hsa-miR-4736
- hsa-miR-4763-3p
- hsa-miR-4786-5p
- hsa-miR-497-5p
- hsa-miR-506-5p
- hsa-miR-508-5p
- hsa-miR-5189-5p
- hsa-miR-520g-3p
- hsa-miR-520h
- hsa-miR-548ac
- hsa-miR-548ah-5p
- hsa-miR-548bb-3p
- hsa-miR-548d-3p
- hsa-miR-548h-3p
- hsa-miR-548s
- hsa-miR-548z
- hsa-miR-5583-3p
- hsa-miR-5588-3p
- hsa-miR-5699-3p
- hsa-miR-602
- hsa-miR-612
- hsa-miR-6512-3p
- hsa-miR-661
- hsa-miR-6720-3p
- hsa-miR-6720-5p
- hsa-miR-6812-3p
- hsa-miR-6838-5p
- hsa-miR-6849-3p
- hsa-miR-6859-3p
- hsa-miR-6860
- hsa-miR-7150
- hsa-miR-766-3p
- hsa-miR-769-5p
- hsa-miR-8082
- hsa-miR-873-5p
- hsa-miR-892c-5p
- hsa-miR-939-3p
